Compound: Metipranolol
Species: Homo sapiens
Database: DSigDB
Evidence: approved drug, PubChem bioassay activity

Targets (3):
- AR (androgen receptor): Potency 26.6032 uM
- ESR1 (estrogen receptor 1): Potency 3.7578 uM; Potency 10.6822 uM; Ratio Potency (uM) 16.9136 uM
- NR3C1 (nuclear receptor subfamily 3 group C member 1): Potency 21.3138 uM; Ratio Potency (uM) 22.1476 uM
